Organism: Rattus norvegicus
Source: miEAA, MNDR precursor

microRNAs (16):
rno-mir-1 rno-mir-101b rno-mir-140 rno-mir-181c rno-mir-181d rno-mir-21 rno-mir-22 rno-mir-223 rno-mir-24-1 rno-mir-26b rno-mir-29a rno-mir-433 rno-mir-451 rno-mir-489 rno-mir-551b rno-mir-92b

microRNA set: Intracranial aneurysm
